# TG(22:5(7Z,10Z,13Z,16Z,19Z)/16:0/22:6(4Z,7Z,10Z,13Z,16Z,19Z))[iso6]

Organism: Homo sapiens
Source: Harmonizome dataset HMDB Metabolites of Enzymes
Set type: metabolite
Association: protein-metabolite associations by manual literature curation
Measurement: association by literature curation

Genes (26):
MOGAT2, GPAT3, MTTP, LIPF, DGAT2, MOGAT3, LPL, PNPLA4, CES1, CEL, PNLIPRP1, PLB1, LIPC, PNLIPRP2, APOC2, PNLIP, PLIN4, PNLIPRP3, PNPLA3, DGAT1, MOGAT1, MGLL, LIPG, PNPLA2, P4HB,
LIPE

Link: http://www.hmdb.ca/metabolites/HMDB10543
